neuron cell body absent misplaced
Caenorhabditis elegans, WormBase phenotype annotations

The body of a neuron is not where it should be when compared to control animals; it is absent or misplaced.

Identifier: WBPhenotype:0001333
Parent terms: is a neuron development variant

Genes whose perturbation gives this phenotype (14):
- her-1 (Protein her-1): (allele) WBPaper00000635
- sqv-6 (Xylosyltransferase sqv-6;protein xylosyltransferase): (allele) WBPaper00045569
- unc-86 (Transcription factor unc-86): (allele) WBPaper00000502
- mec-3 (Mechanosensory protein 3): (allele) WB:WBVar00143928
- tbx-2 (T-box protein 2): (allele) WBPaper00031910
- tat-1 (Phospholipid-transporting ATPase tat-1): (RNAi) WBPaper00031830
- lin-32 (Protein lin-32): (allele) WBPaper00001125
- egl-5 (Homeobox protein egl-5): (allele) WBPaper00000635
- dig-1 (Mesocentin): (allele) WBPaper00045569; (RNAi) WBPaper00028377
- hlh-2 (Helix-loop-helix protein hlh-2): (RNAi) WBPaper00006354
- sax-7 (Fibronectin type-III domain-containing protein;Neuroglian): (allele) WBPaper00031092; (allele) WBPaper00045569
- hlh-14 (Helix-loop-helix protein 14): (RNAi) WBPaper00006354
- unc-41 (Putative stoned B-like protein): (allele) WB:WBVar00143075
- egl-1 (Programmed cell death activator egl-1): (allele) WBPaper00000635
